inferior endocardial cushion morphogenesis (GO:1905317)
Homo sapiens, miEAA, GO Annotations indirect mature

microRNAs (109):
hsa-let-7f-2-3p, hsa-miR-101-3p, hsa-miR-106a-5p, hsa-miR-106b-5p, hsa-miR-1185-1-3p, hsa-miR-1185-2-3p, hsa-miR-1200, hsa-miR-1253, hsa-miR-1276, hsa-miR-130a-3p, hsa-miR-130b-3p, hsa-miR-142-5p, hsa-miR-145-5p, hsa-miR-147a, hsa-miR-17-5p, hsa-miR-181c-5p, hsa-miR-1827, hsa-miR-18a-5p, hsa-miR-1910-3p, hsa-miR-196a-5p, hsa-miR-196b-5p, hsa-miR-19a-3p, hsa-miR-19b-3p, hsa-miR-202-5p, hsa-miR-204-5p,
hsa-miR-20a-5p, hsa-miR-20b-5p, hsa-miR-21-5p, hsa-miR-211-5p, hsa-miR-216a-5p, hsa-miR-23b-5p, hsa-miR-2682-5p, hsa-miR-301a-3p, hsa-miR-301b-3p, hsa-miR-302b-3p, hsa-miR-302d-3p, hsa-miR-3065-5p, hsa-miR-3200-5p, hsa-miR-335-5p, hsa-miR-33a-3p, hsa-miR-34a-5p, hsa-miR-34b-5p, hsa-miR-34c-5p, hsa-miR-3609, hsa-miR-3666, hsa-miR-370-3p, hsa-miR-372-3p, hsa-miR-373-3p, hsa-miR-3978, hsa-miR-409-3p,
hsa-miR-4295, hsa-miR-4316, hsa-miR-4324, hsa-miR-4438, hsa-miR-449a, hsa-miR-449b-5p, hsa-miR-449c-5p, hsa-miR-454-3p, hsa-miR-4649-3p, hsa-miR-4732-5p, hsa-miR-4796-3p, hsa-miR-488-3p, hsa-miR-495-3p, hsa-miR-505-3p, hsa-miR-515-5p, hsa-miR-519a-3p, hsa-miR-519b-3p, hsa-miR-519c-3p, hsa-miR-519d-3p, hsa-miR-519e-5p, hsa-miR-520a-3p, hsa-miR-526b-3p, hsa-miR-544b, hsa-miR-548ah-5p, hsa-miR-548c-3p,
hsa-miR-548u, hsa-miR-551b-5p, hsa-miR-5590-3p, hsa-miR-5688, hsa-miR-570-3p, hsa-miR-574-5p, hsa-miR-582-5p, hsa-miR-590-5p, hsa-miR-595, hsa-miR-606, hsa-miR-610, hsa-miR-630, hsa-miR-6511a-5p, hsa-miR-655-3p, hsa-miR-6758-3p, hsa-miR-6758-5p, hsa-miR-6770-5p, hsa-miR-6777-3p, hsa-miR-6806-5p, hsa-miR-6808-5p, hsa-miR-6818-5p, hsa-miR-6832-5p, hsa-miR-6856-5p, hsa-miR-6867-5p, hsa-miR-6893-5p,
hsa-miR-7151-3p, hsa-miR-7159-5p, hsa-miR-7161-5p, hsa-miR-7162-3p, hsa-miR-7849-3p, hsa-miR-9-5p, hsa-miR-92a-3p, hsa-miR-93-5p, hsa-miR-940
